intracellularly cyclic nucleotide-activated monoatomic cation channel activity
Gallus gallus, Gene Ontology annotations

Enables the transmembrane transfer of a monoatomic cation by a channel that opens when intracellular cyclic nucleotide has been bound by the channel complex or one of its constituent parts.

Identifier: GO:0005221
Synonyms: intracellular cyclic nucleotide activated monoatomic cation channel activity; intracellular cyclic nucleotide-activated monoatomic cation channel activity
Parent terms: is a intracellularly ligand-gated monoatomic ion channel activity; is a cyclic nucleotide-activated monoatomic ion channel activity; is a ligand-gated monoatomic cation channel activity
Child terms with annotated genes: intracellularly cAMP-activated cation channel activity (9); intracellularly cGMP-activated cation channel activity (7)
Aspect: molecular function
Evidence codes: IEA electronic annotation

Genes annotated directly: enables, IEA (6):
A0A8V0Y8D1, A0A8V0ZJZ3, CNGA1, CNGA2, CNGA3, CNGA4

Further genes annotated to more specific terms (4):
AQP1 HCN1 HCN2 HCN4
